pancytopenia
Homo sapiens, Harmonizome dataset DISEASES Text-mining Gene-Disease Association Evidence Scores

Set type: disease
Association: gene-disease associations from automated text-mining of biomedical literature
Measurement: association by text-mining

Genes (187):
PIGA, CD34, TPMT, FTH1, FTL, THPO, NAAA, CSF2, FANCA, NCAM1, MPL, CD5, CD4, CD19, CD33, RARS1, CD55, CSF3, CD59, PRF1, CD7, IL3, GPR156, TCN2, IL2RA,
SMR3B, FANCC, AGO2, UNC13D, DKC1, CBLIF, ACP3, MNX1, B3GAT1, RAB27A, SH2D1A, GZMB, TCIRG1, TIA1, CD79A, LYZ, FANCD2, HP, HPR, MPO, STX11, ALPP, RGMA, ALPG, ALPL,
SBDS, FLT3, CLCN7, GBA1, TNFRSF1B, KRT83, MCEE, VPS45, ITGAE, HLA-C, CHL1, IFNA1, CLASP2, FANCF, IVL, CD68, RPL27A, TINF2, RARA, IL2, GATA2, TNF, OSTM1, FANCE, FUT4,
PRODH, NFRKB, ITGAM, C8B, HOXB4, EPO, MIR4315-1, MIR4315-2, SERINC5, CRP, MMAA, CBL, CP, ALB, BCR, NHEJ1, SP110, LIG4, CLEC5A, MYO5A, F2, IL6, TALDO1, CD320, IFNA10,
F3, KTN1, ATP6V0A2, CD52, EPAS1, CD22, RUNX1, FHL2, MOBP, HOXA9, ADA, EMILIN1, IL3RA, AHSG, GOT1, CD48, GYPA, NSG2, ITSN1, S100A9, MMUT, GOT2, CLC, STXBP2, SAA1,
PGK1, CD38, MIXL1, CEACAM8, MGMT, CXXC5, RAD51B, MMD, MEIS1, LDHA, EPOR, FASLG, FAM131C, NUP98, ITGB3, TNFAIP2, FANCG, PMS1, SMUG1, MGAT3, DOT1L, DNTT, CYGB, TBX21, ITGA2B,
HDAC7, F8, MTR, CD163, GSR, FSCN3, CYTIP, DNMT3B, RAD50, SLC46A1, GDF6, JAK2, FSCN2, F11, IVD, ARTN, TOP3A, KAT8, HOXD9, ITGA5, CCL3, CYP3A4, LAT, POU3F4, NLRC4,
ZC3H12D, PTPRC, MRE11, NAT2, UBR1, CDA, PYCARD, HLA-B, NPM1, GGT1, DHFR, ZFY
